Organism: Homo sapiens
Source: ChEA3 tissue library, skin
Content: genes co-expressed with the factor in samples of this tissue

Co-expressed genes (300):
YDJC, PPP1R14B, ADISSP, BAX, MRPL12, PIN1, PRR7, PRR22, SLC25A39, MZT2B, DOHH, ZNF205, BAD, NSMF, STK16, MLST8, NUBP2, RPS28P7, SLC2A4RG, TMEM141, MZT2A, PRELID1, URM1, BORCS8-MEF2B, TSPAN17,
GTPBP6, NICOL1, SCAND1, TUSC2, ECSIT, RELL2, METTL27, PTGES2, CCNO, SSNA1, ISOC2, DDN, C19orf33, CCDC124, LSM7, ARL6IP4, B4GALT2, CCNQ, IRAK1, AC016700.6, AC006987.6, METRN, POMGNT1, RP11-408P14.1, FASTK,
DDT, RPS6KA4, HSF1, TSSC4, ABHD16B, MANBAL, GPX1, TNFSF9, CPA2, FBXW5, COPE, TMUB1, TNFRSF6B, MPDU1, TRIP6, PEX10, TSEN34, C1orf122, GPR137, EMC6, GFER, RPS19BP1, NDUFAF8, SDHAF1, SERPINF2,
HCG4, CTU2, SDF2L1, SNAPC2, TRAF7, HOMER3, PRSS21, SUMO3, EMD, DDA1, GPSM3, TSR3, ZNF787, DUS3L, ATG4D, MRPL38, PPDPF, POLE4, AC004556.1, STX10, BAK1, TSSK6, ATP5F1D, MRPL11, RAB5IF,
MVB12A, FAM174C, PUSL1, ZNHIT2, RNF126, METTL26, SSBP4, RPS2P5, TGM4, CTDNEP1, NFKBIL1, MRPL41, SENP3, KATNB1, C19orf25, ZNF524, TMEM191A, DNPH1, INO80E, CLMB, NPM3, NLE1, HRAS, KCTD17, RHOD,
DCXR, MSGN1, CRYGC, WASH7P, HOXC5, ELK1, AP2S1, MRPS34, ATAD3A, DGCR6L, LKAAEAR1, CCDC61, DDX49, WIZ, CHLSN, TRMT61A, CGB7, TRABD, TAX1BP3, APH1A, CTB-60B18.23, SHKBP1, TMEM238, RPS21, VSTM2L,
ISCA1P4, MCRIP2, DEF8, RPLP0, DNAL4, SYCE1L, RP11-763B22.3, BBLN, BAIAP2L2, C11orf68, DGKZ, YKT6, ADRM1, MRPL4, ARHGDIA, TCEA2, RALY, PTPA, MRGBP, RPS6KB2, PPP1R16A, HAGHL, SRM, SGTA, MAF1,
ENDOG, ZNF777, STUB1, PYCR3, TPRN, IMPDH1, ZNF653, FDXR, MT1E, SERTAD1, DRD2, TNFRSF12A, STARD3, FAU, RBM42, RPL27A, BABAM1, ZBTB45, KLF16, AKT1, ZNF511, HOXD3, NXT1, UBE2M, OGFOD2,
ZNF837, AIFM3, LRRC45, ESRRA, TMEM198, SELENOH, PCBP4, INO80B-WBP1, SZRD1, GUK1, ADAT3, AOC2, FKBP8, MYPOP, GNB2, TADA3, FPGS, TSEN54, RP11-343C2.11, RP11-573D15.1, RNF167, FNDC4, ZNF358, ZNF428, PHF5A,
SLC33A2, UBTD1, JTB, RTEL1, ZNF219, NUDT18, AKT1S1, TNIP2, ERI3, ARFIP2, ZNRD2, NT5C, EI24, COPRS, CCDC106, PPP1R35, NOC4L, CHCHD10, IMP4, TMEM129, PORCN, RP1-199H16.6, MTFP1, ZMYND19, RPS12,
SLX9, IZUMO4, ITPK1, SLC35H1, NAA80, IZUMO1R, SLC25A1, MAP2K2, TIMM13, POLDIP2, GET3, SORBS3, NUDT8, RAB5C, AC006987.4, CHMP1A, NELFB, ACADS, LSM4, SLC25A6, RP11-62G11.1, DDRGK1, THOP1, MRPS12, PHLDA3,
CENPB, SIRT6, POLR2E, UCK1, ZNF296, COASY, RNF151, ENTR1, DPM2, FBXL6, ARRDC1, POLD2, STK11, CTB-60B18.22, AUP1, GPS1, MPG, WDR18, AP1S1, EIF3G, GIT1, USF2, RPUSD1, ZDHHC12, TWF2

Transcription factor: NRL (neural retina leucine zipper)
